Disease: developmental and epileptic encephalopathy 45
Species: Caenorhabditis elegans
Database: Alliance of Genome Resources disease annotations
Description: A developmental and epileptic encephalopathy characterized by onset in the first year of life of seizures, global developmental delay, severely impaired intellectual development, hypotonia, and other persistent neurologic deficits that has material basis in heterozygous mutation in the GABRB1 gene on chromosome 4p13.
Identifier: DOID:0080428
Synonyms: DEE45; early infantile epileptic encephalopathy 45; EIEE45
Parent terms: is a early infantile epileptic encephalopathy; is a autosomal dominant disease; is a developmental and epileptic encephalopathy
Evidence codes: IEA electronic annotation

Associated genes (2):
- gab-1 (Gamma-aminobutyric acid receptor subunit beta): implicated via orthology, IEA based on GABRB1 (Hsa)
- unc-49 (Gamma-aminobutyric acid receptor subunit beta;Neur_chan_memb domain-containing protein;Neurotransmitter-gated ion-channel ligand-binding domain-containing protein;Neurotransmitter-gated ion-channel transmembrane domain-containing protein;uncharacterized protein): implicated via orthology, IEA based on GABRB1 (Hsa)
